Organism: Mus musculus
Source: DIANA-TarBase v9

Targets supported by HITS-CLIP (89):
Kmt2a, Sacm1l, Inppl1, Med12, Galnt7, Eif4g1, Tob2, Cyfip2, Plcxd2, Eif4g2, Ssh2, Ibtk, Atp1a1, Tmem64, Dock7, Arhgap5, Arhgap21, Ubp1, Myh10, Flii, Taf2, Ubr3, Plcg1, Utrn, H4c14,
Trio, Top2a, Lpp, Pfdn4, Pcnx1, Rps6ka3, Zfyve9, Eif4b, Pum2, Myo5a, Gys1, Cdc27, Samd4, Pabpc1, Ndel1, Rcor1, Tiparp, Chd7, Rnd3, Taok3, Angel2, Ptpn1, Asb15, Tcerg1, Dync1i2,
Stim2, Rnf122, Zbtb11, Srsf6, Prpf8, Gng11, Tax1bp1, Ugcg, Xxylt1, Usp34, Golgb1, Spire1, Gm49394, Ttn, Srp72, Six4, Znrf3, Akap11, Arid1b, Abcb7, Cep120, Cct5, Snw1, Appbp2, Dync1h1,
Ddhd1, Phldb2, Psmc6, Huwe1, Sec22b, Cpeb3, Cep162, Pdgfd, Ppp2cb, Map4k3, Tbl1xr1, Sephs1, Nsg1, Sptan1

microRNA: mmu-miR-450a-5p
